Organism: Saccharomyces cerevisiae
Source: YeastEnrichr library GO Biological Process 2018
Set type: genes annotated to a Gene Ontology biological process

Genes (18):
- RPC82 (DNA-directed RNA polymerase III subunit C82)
- RPC11 (DNA-directed RNA polymerase III core subunit RPC11)
- RPC37 (DNA-directed RNA polymerase III subunit C37)
- RPB8 (DNA-directed RNA polymerase core subunit RPB8)
- RPC40 (DNA-directed RNA polymerase core subunit RPC40)
- RPC31 (DNA-directed RNA polymerase III subunit C31)
- RPC53 (DNA-directed RNA polymerase III subunit C53)
- RET1 (DNA-directed RNA polymerase III core subunit RET1)
- RPB10 (DNA-directed RNA polymerase core subunit RPB10)
- RPO26 (DNA-directed RNA polymerase core subunit RPO26)
- RPC34 (DNA-directed RNA polymerase III subunit C34)
- RPO31 (DNA-directed RNA polymerase III core subunit RPO31)
- RPC19 (DNA-directed RNA polymerase core subunit RPC19)
- RPB5 (DNA-directed RNA polymerase core subunit RPB5)
- RPC25 (DNA-directed RNA polymerase III subunit RPC25)
- RPC17 (DNA-directed RNA polymerase III subunit RPC17)
- RPC10 (DNA-directed RNA polymerase core subunit RPC10)
- DST1 (transcription elongation factor DST1)

Set: tRNA transcription from RNA polymerase III promoter (GO:0042797)
